# synapse maturation

Organism: Xenopus laevis
Source: Gene Ontology annotations
Aspect: biological process
Evidence codes: IEA electronic annotation

The process that organizes a synapse so that it attains its fully functional state. Synaptic maturation plays a critical role in the establishment of effective synaptic connections in early development.

Genes annotated directly (3):
- sez6l.S (seizure related 6 homolog-like S homeolog): acts upstream of or within, IEA
- sez6l2.L (seizure related 6 homolog like 2 L homeolog): acts upstream of or within, IEA
- sez6l2.S (seizure related 6 homolog like 2 S homeolog): acts upstream of or within, IEA

Identifier: GO:0060074
Synonyms: synaptic maturation
Parent terms: is a developmental maturation; is a synapse organization; part of nervous system development
